# Malignant Bone Neoplasm

Organism: Homo sapiens
Source: Harmonizome dataset DisGeNET Gene-Disease Associations
Set type: disease
Association: gene-disease associations curated from genetic association studies
Measurement: genetic association by data aggregation from genome-wide association and other genetic association studies

Genes (119):
- ARC (activity regulated cytoskeleton associated protein)
- ASIC3 (acid sensing ion channel subunit 3)
- AZIN2 (antizyme inhibitor 2)
- BAP1 (BRCA1 associated deubiquitinase 1)
- BCL2L11 (BCL2 like 11)
- BDNF (brain derived neurotrophic factor)
- BMI1 (BMI1 proto-oncogene, polycomb ring finger)
- BMP2 (bone morphogenetic protein 2)
- BSG (basigin (Ok blood group))
- CASP3 (caspase 3)
- CD276 (CD276 molecule)
- CD38 (CD38 molecule)
- CDKN2A (cyclin dependent kinase inhibitor 2A)
- CHRM3 (cholinergic receptor muscarinic 3)
- CNR2 (cannabinoid receptor 2)
- COMMD3-BMI1 (COMMD3-BMI1 readthrough)
- CRH (corticotropin releasing hormone)
- CRTC1 (CREB regulated transcription coactivator 1)
- CSF2 (colony stimulating factor 2)
- CTLA4 (cytotoxic T-lymphocyte associated protein 4)
- CXCL12 (C-X-C motif chemokine ligand 12)
- CXCL13 (C-X-C motif chemokine ligand 13)
- CXCR4 (C-X-C motif chemokine receptor 4)
- CXCR5 (C-X-C motif chemokine receptor 5)
- DLG3 (discs large MAGUK scaffold protein 3)
- DNMT3A (DNA methyltransferase 3 alpha)
- DPEP1 (dipeptidase 1)
- DRD2 (dopamine receptor D2)
- EGFR (epidermal growth factor receptor)
- ENG (endoglin)
- EPHA3 (EPH receptor A3)
- EPHB1 (EPH receptor B1)
- EPHB2 (EPH receptor B2)
- ERG (ETS transcription factor ERG)
- ESR1 (estrogen receptor 1)
- EWSR1 (EWS RNA binding protein 1)
- FOXP1 (forkhead box P1)
- FSIP1 (fibrous sheath interacting protein 1)
- GADL1 (GAD like acidic amino acid decarboxylase 1)
- GDNF (glial cell derived neurotrophic factor)
- GFAP (glial fibrillary acidic protein)
- GH1 (growth hormone 1)
- GJA1 (gap junction protein alpha 1)
- GPR65 (G protein-coupled receptor 65)
- GRIN2B (glutamate ionotropic receptor NMDA type subunit 2B)
- GRK2 (G protein-coupled receptor kinase 2)
- GRM1 (glutamate metabotropic receptor 1)
- GRM5 (glutamate metabotropic receptor 5)
- HDAC1 (histone deacetylase 1)
- HDAC2 (histone deacetylase 2)
- HDAC9 (histone deacetylase 9)
- HLA-DOA (major histocompatibility complex, class II, DO alpha)
- HMGB1 (high mobility group box 1)
- IL10 (interleukin 10)
- IL18 (interleukin 18)
- IL1B (interleukin 1 beta)
- IL6 (interleukin 6)
- ITGAV (integrin subunit alpha V)
- JAK2 (Janus kinase 2)
- KCNA2 (potassium voltage-gated channel subfamily A member 2)
- KDR (kinase insert domain receptor)
- LRP2 (LDL receptor related protein 2)
- MAPK1 (mitogen-activated protein kinase 1)
- MCF2L2 (MCF.2 cell line derived transforming sequence-like 2)
- MGLL (monoglyceride lipase)
- MMP2 (matrix metallopeptidase 2)
- MMP9 (matrix metallopeptidase 9)
- MTAP (methylthioadenosine phosphorylase)
- MTOR (mechanistic target of rapamycin kinase)
- NCOA3 (nuclear receptor coactivator 3)
- NMUR2 (neuromedin U receptor 2)
- NR1H2 (nuclear receptor subfamily 1 group H member 2)
- OPRK1 (opioid receptor kappa 1)
- OPRM1 (opioid receptor mu 1)
- OSR1 (odd-skipped related transcription factor 1)
- P2RX3 (purinergic receptor P2X 3)
- P2RX7 (purinergic receptor P2X 7)
- PENK (proenkephalin)
- PIK3CA (phosphatidylinositol-4,5-bisphosphate 3-kinase catalytic subunit alpha)
- PIK3CB (phosphatidylinositol-4,5-bisphosphate 3-kinase catalytic subunit beta)
- PIK3CD (phosphatidylinositol-4,5-bisphosphate 3-kinase catalytic subunit delta)
- PIK3CG (phosphatidylinositol-4,5-bisphosphate 3-kinase catalytic subunit gamma)
- PLAU (plasminogen activator, urokinase)
- PLOD2 (procollagen-lysine,2-oxoglutarate 5-dioxygenase 2)
- PRKCA (protein kinase C alpha)
- PRKCB (protein kinase C beta)
- PRRT2 (proline rich transmembrane protein 2)
- PTGS2 (prostaglandin-endoperoxide synthase 2)
- REST (RE1 silencing transcription factor)
- RHOBTB2 (Rho related BTB domain containing 2)
- ROBO1 (roundabout guidance receptor 1)
- ROCK1 (Rho associated coiled-coil containing protein kinase 1)
- RUNX2 (RUNX family transcription factor 2)
- SGMS2 (sphingomyelin synthase 2)
- SIRT1 (sirtuin 1)
- SLC12A5 (solute carrier family 12 member 5)
- SLIT2 (slit guidance ligand 2)
- SMC3 (structural maintenance of chromosomes 3)
- SMUG1 (single-strand-selective monofunctional uracil-DNA glycosylase 1)
- SOCS3 (suppressor of cytokine signaling 3)
- SOD1 (superoxide dismutase 1)
- SPP1 (secreted phosphoprotein 1)
- STAT1 (signal transducer and activator of transcription 1)
- SUV39H2 (SUV39H2 histone lysine methyltransferase)
- SYNPO (synaptopodin)
- TGFBR2 (transforming growth factor beta receptor 2)
- TLR3 (toll like receptor 3)
- TNF (tumor necrosis factor)
- TNFRSF1A (TNF receptor superfamily member 1A)
- TP53 (tumor protein p53)
- TRAT1 (T cell receptor associated transmembrane adaptor 1)
- TRIM14 (tripartite motif containing 14)
- TRPV1 (transient receptor potential cation channel subfamily V member 1)
- TSPO (translocator protein)
- UCN (urocortin)
- VDAC1 (voltage dependent anion channel 1)
- VEGFA (vascular endothelial growth factor A)
- VSNL1 (visinin like 1)
- WNK1 (WNK lysine deficient protein kinase 1)

Link: https://www.disgenet.org/browser/0/1/0/C0279530
